# Reticuloendotheliosis

Organism: Homo sapiens
Source: Enrichr library Rare Diseases AutoRIF ARCHS4 Predictions
Set type: genes associated with a disease
Resource: https://amp.pharm.mssm.edu/geneshot/

Genes (200):
ACSL1, ADAM8, ADAR, ADGRE2, ADGRE5, ADORA2A, AMPD3, ANXA11, AP5B1, APOBR, AQP9, ARAP1, ARHGAP27, ARHGAP30, ARHGAP45, ARHGEF2, ARRB2, BCL3, C5AR1, CAPZB, CCR1, CCR5, CD4, CD68, CEBPB,
CHMP4B, CHST11, CHST15, COTL1, CRTC2, CSF2RB, CSK, CTDSP1, CTSS, CTSZ, CYTH1, CYTH4, DHX58, DNM2, DOCK2, EFHD2, EHBP1L1, EHD1, ELF4, ELL, EMILIN2, EML3, FBRS, FGR, FLII,
FMNL1, FOSL2, FURIN, GAK, GBP2, GMIP, GNAI2, GPSM3, GRAMD1A, GRK2, GRN, HCK, HCLS1, HELZ2, HLA-A, HLA-B, HLA-E, ICAM1, IFNGR2, IGF2R, IL10RA, IL17RA, IL4R, ISY1-RAB43, ITGAX,
KDM6B, KHNYN, KLF13, LAMP1, LAPTM5, LASP1, LCP1, LCP2, LGALS9, LILRB2, LILRB3, LITAF, LRP10, LYN, MAN2B1, MAP2K3, MAP3K3, MAPKAPK2, MCL1, MGAT1, MSN, MVP, MX2, MYH9, MYO1F,
MYO1G, MYO9B, N4BP1, NADK, NBEAL2, NCF1, NCF1B, NCF2, NFKB1, NFKB2, NFKBIE, NINJ1, NLRC5, NOD2, OGFR, OSCAR, PACSIN2, PARP10, PBX2, PFKFB3, PIK3AP1, PIK3R5, PILRA, PIM3, PLAUR,
PLCB2, PLEKHO2, PNPLA6, PPM1M, PPP1R18, PPP6R1, PRKCD, PTPN1, PTPN6, RAB35, RAPGEF1, RASSF5, RELB, RELT, RHOG, RIN3, RIPK1, RNF19B, RPS6KA1, SBNO2, SECTM1, SEPTIN9, SH3BP1, SIGLEC9, SIRPA,
SLC15A3, SLC43A2, SLC6A6, SMAP2, SPI1, SQOR, STAT6, STK40, STX11, STXBP2, SUN2, TAP1, TBC1D2B, TCIRG1, TEP1, TFE3, TGFB1, TGOLN2, THEMIS2, TICAM1, TLN1, TLR2, TLR4, TLR8, TMEM127,
TNFAIP2, TNFRSF14, TNFRSF1B, TNIP1, TOM1, TRAF1, TRAPPC10, TRAPPC14, TRIM25, TYK2, TYMP, UNC93B1, UPF1, VASP, VSIR, WAS, WDR1, WDR81, WIPF1, XPO6, ZC3H12A, ZDHHC18, ZDHHC5, ZNF710, ZYX
